Zfp335
Mus musculus, miEAA, TransmiR Transcription factors precursor

microRNAs (8):
- mmu-mir-3473e
- mmu-mir-186
- mmu-mir-1960
- mmu-mir-6236
- mmu-mir-6975
- mmu-mir-8094
- mmu-mir-7013
- mmu-mir-6900
